Organism: Homo sapiens
Source: Harmonizome dataset GO Biological Process Annotations 2025
Set type: biological process
Association: gene-biological process associations from curated gene annotations
Measurement: association by literature curation

Genes (10):
- BRCA1 (BRCA1 DNA repair associated)
- HNRNPU (heterogeneous nuclear ribonucleoprotein U)
- LRIF1 (ligand dependent nuclear receptor interacting factor 1)
- MACROH2A1 (macroH2A.1 histone)
- MACROH2A2 (macroH2A.2 histone)
- METTL3 (methyltransferase 3, N6-adenosine-methyltransferase complex catalytic subunit)
- RBM15 (RNA binding motif protein 15)
- RBM15B (RNA binding motif protein 15B)
- SMCHD1 (structural maintenance of chromosomes flexible hinge domain containing 1)
- YTHDC1 (YTH N6-methyladenosine RNA binding protein C1)

Gene set: sex-chromosome dosage compensation
Link: http://amigo.geneontology.org/amigo/term/GO:0007549
